Gene set: GOBP_REGULATION_OF_RELAXATION_OF_MUSCLE
Species: Homo sapiens
Database: MSigDB 2026.2.Hs, GO biological process
Description: regulation of relaxation of muscle
Exact source: GO:1901077

Members (18):
PDE4D, CARTPT, PDE4B, NEUROG1, CHGA, GNAI1, PLN, CAMK2D, SRI, DCANP1, TIFAB, HRC, ABCC8, ACTN3, SLN, GRK2, NPR3, AKAP6
